# LINC01633

Organism: Homo sapiens
Source: Enrichr library lncHUB lncRNA Co-Expression
Set type: genes whose expression correlates most with the named gene across public RNA-seq samples
Resource: https://amp.pharm.mssm.edu/lnchub/

Genes (100):
- ABCC5 (ATP binding cassette subfamily C member 5)
- ACTL6A (actin like 6A)
- ADAM17 (ADAM metallopeptidase domain 17)
- ADGRF4 (adhesion G protein-coupled receptor F4)
- ALG1L1P (ALG1 like 1, pseudogene)
- ANXA8 (annexin A8)
- ANXA8L1 (annexin A8 like 1)
- ATP1B3 (ATPase Na+/K+ transporting subunit beta 3)
- BICD2 (BICD cargo adaptor 2)
- BMAL2 (basic helix-loop-helix ARNT like 2)
- BRIX1 (biogenesis of ribosomes BRX1)
- BUB1B-PAK6 (BUB1B-PAK6 readthrough)
- C12orf56 (chromosome 12 open reading frame 56)
- CAPNS2 (calpain small subunit 2)
- CDCA4 (cell division cycle associated 4)
- CEP55 (centrosomal protein 55)
- CFAP251 (cilia and flagella associated protein 251)
- CKS1B (CDC28 protein kinase regulatory subunit 1B)
- CLCA2 (chloride channel accessory 2)
- CLMB (calcimembrin)
- CNGB3 (cyclic nucleotide gated channel subunit beta 3)
- COL7A1 (collagen type VII alpha 1 chain)
- DSC3 (desmocollin 3)
- DUSP11 (dual specificity phosphatase 11)
- ECT2 (epithelial cell transforming 2)
- F11R (F11 receptor)
- FANCE (FA complementation group E)
- FAT2 (FAT atypical cadherin 2)
- FBXO45 (F-box protein 45)
- FZD6 (frizzled class receptor 6)
- GJB3 (gap junction protein beta 3)
- GJB5 (gap junction protein beta 5)
- GJB7 (gap junction protein beta 7)
- GMPS (guanosine monophosphate synthase)
- GNA15 (G protein subunit alpha 15)
- GPR87 (G protein-coupled receptor 87)
- HCAR2 (hydroxycarboxylic acid receptor 2)
- HROB (homologous recombination factor with OB-fold)
- IQANK1 (IQ motif and ankyrin repeat containing 1)
- IRF6 (interferon regulatory factor 6)
- ITGB4 (integrin subunit beta 4)
- JPT1 (Jupiter microtubule associated homolog 1)
- KLF5 (KLF transcription factor 5)
- KPNA4 (karyopherin subunit alpha 4)
- KRT17 (keratin 17)
- KRT5 (keratin 5)
- KRT6A (keratin 6A)
- LAD1 (ladinin 1)
- LAMB3 (laminin subunit beta 3)
- LSG1 (large 60S subunit nuclear export GTPase 1)
- MAPK6 (mitogen-activated protein kinase 6)
- MARK1 (microtubule affinity regulating kinase 1)
- MICALL1 (MICAL like 1)
- MRPL47 (mitochondrial ribosomal protein L47)
- MYO19 (myosin XIX)
- NAA50 (N-alpha-acetyltransferase 50, NatE catalytic subunit)
- NECTIN1 (nectin cell adhesion molecule 1)
- NECTIN4 (nectin cell adhesion molecule 4)
- NUF2 (NUF2 component of NDC80 kinetochore complex)
- PARL (presenilin associated rhomboid like)
- PDCD10 (programmed cell death 10)
- PEDS1 (plasmanylethanolamine desaturase 1)
- PERP (p53 apoptosis effector related to PMP22)
- PKP1 (plakophilin 1)
- PPP1R13L (protein phosphatase 1 regulatory subunit 13 like)
- PPP4R1 (protein phosphatase 4 regulatory subunit 1)
- PSMD11 (proteasome 26S subunit, non-ATPase 11)
- PSMD2 (proteasome 26S subunit ubiquitin receptor, non-ATPase 2)
- RAP2B (RAP2B, member of RAS oncogene family)
- RAPGEFL1 (Rap guanine nucleotide exchange factor like 1)
- REEP4 (receptor accessory protein 4)
- RFC4 (replication factor C subunit 4)
- RHOV (ras homolog family member V)
- RNF168 (ring finger protein 168)
- RNF7 (ring finger protein 7)
- RSRC1 (arginine and serine rich coiled-coil 1)
- S100A11 (S100 calcium binding protein A11)
- S100A16 (S100 calcium binding protein A16)
- S1PR5 (sphingosine-1-phosphate receptor 5)
- SACK1B (scaffolding CK1 anchoring protein B)
- SDC1 (syndecan 1)
- SEMA4B (semaphorin 4B)
- SERPINB5 (serpin family B member 5)
- SFN (stratifin)
- SLC2A1 (solute carrier family 2 member 1)
- SOX15 (SRY-box transcription factor 15)
- TDG (thymine DNA glycosylase)
- TK1 (thymidine kinase 1)
- TMEM41A (transmembrane protein 41A)
- TMTC3 (transmembrane O-mannosyltransferase targeting cadherins 3)
- TP63 (tumor protein p63)
- TRIM16 (tripartite motif containing 16)
- TRIM29 (tripartite motif containing 29)
- TRIM59 (tripartite motif containing 59)
- TUBA1C (tubulin alpha 1c)
- ULBP2 (UL16 binding protein 2)
- UMPS (uridine monophosphate synthetase)
- WDR53 (WD repeat domain 53)
- WNT7B (Wnt family member 7B)
- XXYLT1 (xyloside xylosyltransferase 1)
